microRNA set: regulation of epithelial cell proliferation (GO:0050678)
Species: Homo sapiens
Database: miEAA, GO Annotations indirect mature

microRNAs (231):
hsa-let-7a-5p, hsa-let-7b-5p, hsa-miR-1-3p, hsa-miR-100-5p, hsa-miR-101-3p, hsa-miR-101-5p, hsa-miR-10a-5p, hsa-miR-10b-5p, hsa-miR-122-5p, hsa-miR-1226-3p, hsa-miR-1227-3p, hsa-miR-122b-5p, hsa-miR-124-3p, hsa-miR-1247-3p, hsa-miR-1273h-5p, hsa-miR-1279, hsa-miR-1285-3p, hsa-miR-129-5p, hsa-miR-1304-3p, hsa-miR-1307-3p, hsa-miR-130b-3p, hsa-miR-143-3p, hsa-miR-143-5p, hsa-miR-144-3p, hsa-miR-146a-5p,
hsa-miR-146b-5p, hsa-miR-149-3p, hsa-miR-149-5p, hsa-miR-153-3p, hsa-miR-188-3p, hsa-miR-18a-3p, hsa-miR-191-5p, hsa-miR-192-5p, hsa-miR-196a-3p, hsa-miR-198, hsa-miR-19b-3p, hsa-miR-215-5p, hsa-miR-218-5p, hsa-miR-221-3p, hsa-miR-2276-3p, hsa-miR-23a-5p, hsa-miR-23b-5p, hsa-miR-24-3p, hsa-miR-25-5p, hsa-miR-2682-3p, hsa-miR-29a-3p, hsa-miR-29b-3p, hsa-miR-29c-3p, hsa-miR-3064-5p, hsa-miR-30a-5p,
hsa-miR-30b-3p, hsa-miR-30b-5p, hsa-miR-30c-5p, hsa-miR-30d-5p, hsa-miR-30e-5p, hsa-miR-3129-3p, hsa-miR-3135b, hsa-miR-3151-3p, hsa-miR-3152-5p, hsa-miR-3187-5p, hsa-miR-3192-5p, hsa-miR-3194-3p, hsa-miR-320a-3p, hsa-miR-340-5p, hsa-miR-34a-5p, hsa-miR-3606-3p, hsa-miR-3614-5p, hsa-miR-3652, hsa-miR-365a-3p, hsa-miR-365b-3p, hsa-miR-3680-3p, hsa-miR-3681-5p, hsa-miR-3689a-3p, hsa-miR-3689b-3p, hsa-miR-3689c,
hsa-miR-377-5p, hsa-miR-3912-5p, hsa-miR-3942-3p, hsa-miR-410-3p, hsa-miR-421, hsa-miR-4252, hsa-miR-4279, hsa-miR-4284, hsa-miR-4318, hsa-miR-432-3p, hsa-miR-4423-5p, hsa-miR-4430, hsa-miR-4460, hsa-miR-4477a, hsa-miR-4503, hsa-miR-450b-5p, hsa-miR-4537, hsa-miR-455-3p, hsa-miR-4638-5p, hsa-miR-4641, hsa-miR-4645-5p, hsa-miR-4653-3p, hsa-miR-4668-3p, hsa-miR-4670-3p, hsa-miR-4673,
hsa-miR-4693-5p, hsa-miR-4724-5p, hsa-miR-4727-3p, hsa-miR-4728-5p, hsa-miR-4729, hsa-miR-4770, hsa-miR-4774-5p, hsa-miR-4777-3p, hsa-miR-4793-3p, hsa-miR-4794, hsa-miR-490-3p, hsa-miR-496, hsa-miR-5001-3p, hsa-miR-504-3p, hsa-miR-505-3p, hsa-miR-507, hsa-miR-508-5p, hsa-miR-513a-3p, hsa-miR-513c-3p, hsa-miR-5189-5p, hsa-miR-548a-3p, hsa-miR-548a-5p, hsa-miR-548aa, hsa-miR-548ab, hsa-miR-548ac,
hsa-miR-548ad-5p, hsa-miR-548ae-3p, hsa-miR-548ae-5p, hsa-miR-548ah-3p, hsa-miR-548aj-3p, hsa-miR-548ak, hsa-miR-548am-3p, hsa-miR-548am-5p, hsa-miR-548ap-3p, hsa-miR-548ap-5p, hsa-miR-548aq-3p, hsa-miR-548aq-5p, hsa-miR-548ar-3p, hsa-miR-548ar-5p, hsa-miR-548as-5p, hsa-miR-548au-5p, hsa-miR-548ay-5p, hsa-miR-548az-3p, hsa-miR-548az-5p, hsa-miR-548b-5p, hsa-miR-548bb-3p, hsa-miR-548bb-5p, hsa-miR-548c-3p, hsa-miR-548c-5p, hsa-miR-548d-3p,
hsa-miR-548d-5p, hsa-miR-548e-3p, hsa-miR-548f-3p, hsa-miR-548h-3p, hsa-miR-548h-5p, hsa-miR-548i, hsa-miR-548j-3p, hsa-miR-548j-5p, hsa-miR-548n, hsa-miR-548o-5p, hsa-miR-548t-3p, hsa-miR-548t-5p, hsa-miR-548w, hsa-miR-548x-3p, hsa-miR-548y, hsa-miR-548z, hsa-miR-557, hsa-miR-5582-3p, hsa-miR-5583-5p, hsa-miR-5586-3p, hsa-miR-559, hsa-miR-5693, hsa-miR-5698, hsa-miR-582-5p, hsa-miR-590-3p,
hsa-miR-605-5p, hsa-miR-6086, hsa-miR-6088, hsa-miR-612, hsa-miR-615-3p, hsa-miR-619-3p, hsa-miR-633, hsa-miR-6499-3p, hsa-miR-6500-3p, hsa-miR-6504-3p, hsa-miR-6504-5p, hsa-miR-6507-5p, hsa-miR-6512-3p, hsa-miR-6514-5p, hsa-miR-6516-5p, hsa-miR-656-5p, hsa-miR-658, hsa-miR-661, hsa-miR-664a-5p, hsa-miR-6720-5p, hsa-miR-6741-3p, hsa-miR-6771-3p, hsa-miR-6778-3p, hsa-miR-6779-5p, hsa-miR-6780a-5p,
hsa-miR-6781-3p, hsa-miR-6785-5p, hsa-miR-6786-3p, hsa-miR-6787-3p, hsa-miR-6791-3p, hsa-miR-6792-5p, hsa-miR-6796-3p, hsa-miR-6799-5p, hsa-miR-6817-3p, hsa-miR-6829-3p, hsa-miR-6836-3p, hsa-miR-6849-3p, hsa-miR-6849-5p, hsa-miR-6860, hsa-miR-6869-5p, hsa-miR-6873-3p, hsa-miR-6883-5p, hsa-miR-6890-3p, hsa-miR-7-5p, hsa-miR-7106-5p, hsa-miR-7110-3p, hsa-miR-744-5p, hsa-miR-766-3p, hsa-miR-7703, hsa-miR-7849-3p,
hsa-miR-7851-3p, hsa-miR-8057, hsa-miR-885-5p, hsa-miR-892a, hsa-miR-9-5p, hsa-miR-939-3p
